# positive regulation of mRNA splicing, via spliceosome

Organism: Candida dubliniensis CD36
Source: Gene Ontology annotations
Aspect: biological process
Evidence codes: IEA electronic annotation

Any process that activates or increases the rate or extent of mRNA splicing via a spliceosomal mechanism.

Genes annotated directly (1):
- CD36_05760 (serine/threonine protein kinase): acts upstream of or within, IEA

Identifier: GO:0048026
Synonyms: positive regulation of nuclear mRNA splicing, via spliceosome; up regulation of nuclear mRNA splicing, via spliceosome; up-regulation of nuclear mRNA splicing, via spliceosome; upregulation of nuclear mRNA splicing, via spliceosome
Parent terms: is a positive regulation of RNA splicing; is a regulation of mRNA splicing, via spliceosome; is a positive regulation of mRNA processing
Regulates: positively regulates mRNA splicing, via spliceosome
